Compound: nevirapine
Species: Homo sapiens
Database: DSigDB
Evidence: PubChem bioassay activity

Targets (1):
- TDP1 (tyrosyl-DNA phosphodiesterase 1): Potency 6.5131 uM; Potency 8.1995 uM
